Organism: Homo sapiens
Source: Harmonizome dataset NURSA Protein Complexes
Set type: protein complex
Association: protein-protein complex associations by identification of protein in complex recovered using IP-MS
Measurement: protein complex by immuno-precipitation followed by mass spectrometry

Genes (17):
- PIK3CA (phosphatidylinositol-4,5-bisphosphate 3-kinase catalytic subunit alpha)
- HNRNPC (heterogeneous nuclear ribonucleoprotein C)
- DIABLO (diablo IAP-binding mitochondrial protein)
- UBQLN1 (ubiquilin 1)
- PDS5A (PDS5 cohesin associated factor A)
- FLG2 (filaggrin 2)
- PIN4 (peptidylprolyl cis/trans isomerase, NIMA-interacting 4)
- HNRNPCL1 (heterogeneous nuclear ribonucleoprotein C like 1)
- NPM1 (nucleophosmin 1)
- WDFY1 (WD repeat and FYVE domain containing 1)
- COPRS (coordinator of PRMT5 and differentiation stimulator)
- RPLP2 (ribosomal protein lateral stalk subunit P2)
- HSPB1 (heat shock protein family B (small) member 1)
- WDR77 (WD repeat domain 77)
- DCAF12L1 (DDB1 and CUL4 associated factor 12 like 1)
- SARNP (SAP domain containing ribonucleoprotein)
- TAX1BP1 (Tax1 binding protein 1)

Gene list: SC-952 (CCNF)
